Organism: Homo sapiens
Source: Enrichr library Azimuth 2023
Set type: marker genes of a cell type
Resource: https://azimuth.hubmapconsortium.org/

Genes (9):
- TNNT2 (troponin T2, cardiac type)
- MS4A3 (membrane spanning 4-domains A3)
- MYL7 (myosin light chain 7)
- PLN (phospholamban)
- MYL3 (myosin light chain 3)
- HSPB7 (heat shock protein family B (small) member 7)
- MYH7 (myosin heavy chain 7)
- HAND1 (heart and neural crest derivatives expressed 1)
- IL5RA (interleukin 5 receptor subunit alpha)

Set: Fetal Development-L2-Heart-CLC IL5RA Positive Cells
